# dicarboxylic aminoaciduria

Organism: Rattus norvegicus
Source: Alliance of Genome Resources disease annotations
Evidence codes: IEA electronic annotation

An amino acid metabolic disorder that is characterized by an excess urinary excretion of aspartate and glutamate acidic amino acids.

Associated genes (1):
- Slc1a1 (solute carrier family 1 member 1): implicated via orthology, IEA based on SLC1A1 (Hsa); IEA based on Slc1a1 (Mmu)

Identifier: DOID:0060650
Synonyms: DCBXA; Dicarboxylic amino aciduria; Dicarboxylicamino Aciduria; dicarboxylicaminoaciduria; Glutamate and aspartate transport defect; glutamate-aspartate transport defect
Parent terms: is a autosomal recessive disease; is a intellectual disability; is a Renal Aminoacidurias; is a amino acid metabolic disorder
